Organism: Sus scrofa
Source: Gene Ontology annotations
Aspect: molecular function
Evidence codes: IBA biological aspect of ancestor; IEA electronic annotation

Genes annotated directly (4):
- PARP16 (poly(ADP-ribose) polymerase family member 16): enables, IEA
- PARP1 (poly(ADP-ribose) polymerase 1): enables, IBA; IEA
- PARP3 (poly(ADP-ribose) polymerase family member 3): enables, IBA; IEA
- PARP2 (poly(ADP-ribose) polymerase 2): enables, IBA; IEA

GO term: NAD+-protein-glutamate ADP-ribosyltransferase activity
Catalysis of the reaction: L-glutamyl-[protein] + NAD+ = 5-O-(ADP-D-ribosyl)-L-glutamyl-[protein] + nicotinamide.
Identifier: GO:0140807
Parent terms: is a NAD+-protein mono-ADP-ribosyltransferase activity
